Organism: Mus musculus
Source: Enrichr
Each entry lists genes associated with a phenotype.

## MP:0003952 abnormal copper level
Genes: Sco2, Slc31a1, Atp7a

## MP:0003956 abnormal body size
Genes: Gnao1, Gnasas1, Gnas, Igf1

## MP:0003958 heart valve hyperplasia
Genes: Arsb, Smad6, Slc6a4

## MP:0003965 abnormal pituitary hormone level
Genes: Arnt2, Acd, Thrb, Lhx3

## MP:0003966 abnormal adrenocorticotropin level
Genes: Acd, Ogn, Crh

## MP:0003978 decreased circulating carnitine level
Genes: Lmna, Slc22a5, Acad8, Cltrn, Acads

## MP:0003979 increased circulating carnitine level
Genes: Acadm, Acadl, Hadha, Slc52a3, Slc43a2, Ndufs4, Mmut, Slc38a3

## MP:0003980 increased circulating phospholipid level
Genes: Lipg, Osbpl8, Lpl, Apoe, Saa1, Scarb1

## MP:0003986 small cochlear ganglion
Genes: Gabrb3, Ntrk3, Ntf3, Slitrk6, Lhfpl5, Igf1

## MP:0003989 abnormal barrel cortex morphology
Genes: Aspm, Ntrk2, Dlg3, Pantr2, Epha4, Slc6a4

## MP:0003991 arteriosclerosis
Genes: Prkcd, Tk1, Apoe

## MP:0003994 abnormal dorsal spinal root morphology
Genes: Cd86, Dst, Cacna2d2, Lama4, Rab18, Ntn1, Lbx1

## MP:0004019 abnormal vitamin homeostasis
Genes: Cd320, Slc52a3, Slc23a1

## MP:0004023 abnormal chromosome number
Genes: Trp73, Hells, Spi1, Cdkn1a, Gadd45a, Brca1, Mad2l1

## MP:0004032 abnormal interventricular groove morphology
Genes: Epo, Ryr1, Sall4, Myl2, Jarid2, Epor

## MP:0004035 abnormal sublingual gland morphology
Genes: Muc19, Prdm16, Tk1

## MP:0004036 abnormal muscle relaxation
Genes: Kcnj11, Tnnt1, Mtmr14, Hmox2, Mylk

## MP:0004037 increased muscle relaxation
Genes: Scn4a, Rxrg, Olr1

## MP:0004039 abnormal cardiac cell glucose uptake
Genes: Epm2a, Thrb, Thra, Txnip, Cd36

## MP:0004041 increased susceptibility to kidney reperfusion injury
Genes: Smad3, Cd59a, Cr1l, Adora1

## MP:0004043 abnormal pH regulation
Genes: Cul3, Slc4a10, Atp6v1b1

## MP:0004044 aortic dissection
Genes: Col1a1, Col3a1, Npr1, Plod1, Tgfbr1, Fbn1, Tgfbr2

## MP:0004053 abnormal synchondrosis
Genes: Pfas, Ltbp3, Fgfr3

## MP:0004055 atrium hypoplasia
Genes: Grk2, Hexim1, Nipbl, Has2, Pard3, Tbx5

## MP:0004062 dilated heart right atrium
Genes: Grk2, Sema3a, Speg, Jarid2, Myh10, Srsf10, Nkx2-5

## MP:0004069 abnormal muscle spindle morphology
Genes: Ret, Egr3, Shc1, Dst, Gdnf, Etv1, Gfra1, Bace1

## MP:0004070 abnormal P wave
Genes: Des, Mir1a-1, Akap10, Tbx3, Hnrnpa1

## MP:0004081 abnormal globus pallidus morphology
Genes: Htt, Zdhhc13, Zic5, Man2b1, Celsr3, PCDHA

## MP:0004082 abnormal habenula morphology
Genes: Mycbp2, Agtr2, Sema3f

## MP:0004085 abnormal heartbeat
Genes: Sp4, Fhod3, Hcn1

## MP:0004089 dilated sarcoplasmic reticulum
Genes: Dmpk, Col6a3, Mtmr14, Cacna1s, Cisd2

## MP:0004096 abnormal midbrain-hindbrain boundary development
Genes: Lmx1b, Gbx2, Hsd17b7, Otx2, Wnt1, Ssbp3, Mid1, Hira

## MP:0004102 abnormal dorsal striatum morphology
Genes: Vangl2, Ireb2, Lynx1, Tor1a, Lhx8, Pitx3, Jakmip1, PCDHA

## MP:0004103 abnormal ventral striatum morphology
Genes: Reln, Sox1, Htt, Arx, Ebf1

## MP:0004106 lymphatic vessel hyperplasia
Genes: Foxc2, Tie1, Kdr, Ptpn14

## MP:0004109 abnormal Sertoli cell development
Genes: Slc14a1, Kiss1, Akap9, Nr0b1, Sirt1, Clcn2

## MP:0004112 abnormal arteriole morphology
Genes: Tmsb4x, Lep, Ldlr, Vegfa

## MP:0004115 abnormal sinoatrial node morphology
Genes: Shox2, Mef2c, Popdc2, Tbx3

## MP:0004119 hypokalemia
Genes: Ca2, Stk39, Hnf4a, Scnn1b, Wnk4, Cyp11b1, Bsnd, Atp6v0a4

## MP:0004122 abnormal sinus arrhythmia
Genes: Mir1a-1, Lama4, Casq2, Tbx5, Akap10, Tbx3


Collection: MGI Mammalian Phenotype 2017
